Organism: Homo sapiens
Source: miEAA, miRTarBase mature

microRNAs (3):
- hsa-miR-124-3p
- hsa-miR-218-5p
- hsa-miR-26b-5p

microRNA set: ACTR8
